postsynaptic actin cytoskeleton organization
Mus musculus, Gene Ontology annotations

A process that is carried out at the cellular level which results in the assembly, arrangement of constituent parts, or disassembly of cytoskeletal structures comprising actin filaments and their associated proteins in the postsynaptic actin cytoskeleton.

Identifier: GO:0098974
Parent terms: is a actin cytoskeleton organization; is a postsynaptic cytoskeleton organization
Aspect: biological process
Evidence codes: EXP inferred from experiment; IBA biological aspect of ancestor; IDA direct assay; IEA electronic annotation; IMP mutant phenotype; ISO sequence orthology

Genes annotated directly (13):
- Sh3gl2 (SH3-domain GRB2-like 2): involved in, IDA (occurs in glutamatergic synapse; occurs in hippocampal formation) PMID:25771685; IMP (occurs in glutamatergic synapse; occurs in hippocampal formation) PMID:25771685
- Actr3 (ARP3 actin-related protein 3): involved in, ISO; IEA
- Abi2 (abl interactor 2): involved in, IDA (occurs in glutamatergic synapse; occurs in hippocampal formation) PMID:15572692; IMP (occurs in glutamatergic synapse; occurs in hippocampal formation) PMID:15572692
- Nos1ap (nitric oxide synthase 1 (neuronal) adaptor protein): involved in, IEA; ISO
- Cpne6 (copine VI): involved in, EXP (occurs in hippocampal formation) PMID:27194588; IDA (occurs in hippocampal formation) PMID:27194588; IMP (occurs in hippocampal formation) PMID:27194588
- Farp1 (FERM, ARH/RhoGEF and pleckstrin domain protein 1): involved in, ISO; IEA
- Rac3 (Rac family small GTPase 3): involved in, IEA; ISO
- Dbn1 (drebrin 1): involved in, IBA; ISO
- Ezr (ezrin): involved in, IDA (occurs in cerebral cortex) PMID:29720403; IMP (occurs in cerebral cortex) PMID:29720403
- Rock2 (Rho-associated coiled-coil containing protein kinase 2): involved in, IDA (occurs in Schaffer collateral - CA1 synapse) PMID:18718479; IDA (occurs in glutamatergic synapse; occurs in hippocampal formation) PMID:18718479; IMP (occurs in Schaffer collateral - CA1 synapse) PMID:18718479; IMP (occurs in glutamatergic synapse; occurs in hippocampal formation) PMID:18718479
- Dbnl (drebrin-like): involved in, IBA; ISO; IEA
- Wasf2 (WASP family, member 2): involved in, IDA (occurs in hippocampal formation) PMID:15673667; IMP (occurs in hippocampal formation) PMID:15673667
- Myh10 (myosin, heavy polypeptide 10, non-muscle): involved in, IDA (occurs in glutamatergic synapse; occurs in hippocampal formation) PMID:25220605; IMP (occurs in glutamatergic synapse; occurs in hippocampal formation) PMID:25220605

Genes annotated directly: involved in, IEA (7):
Actb Actbl2 Acte1 Actg1 Actn2 Actn4 Camk2b

Genes annotated directly: involved in, ISO (9):
- Sipa1l1 (signal-induced proliferation-associated 1 like 1)
- Arf1 (ARF GTPase 1)
- Arhgef7 (Rho guanine nucleotide exchange factor)
- Frmpd4 (FERM and PDZ domain containing 4)
- Adgrb1 (adhesion G protein-coupled receptor B1)
- Ppp1r9a (protein phosphatase 1, regulatory subunit 9A)
- Wasl (WASP like actin nucleation promoting factor)
- Rac1 (Rac family small GTPase 1)
- Srcin1 (SRC kinase signaling inhibitor 1)
